Bardet-Biedl syndrome 15
Rattus norvegicus, Rat Genome Database disease ontology annotations

A Bardet-Biedl syndrome that has material basis in homozygous mutation in the WDPCP gene on chromosome 2p15.

Identifier: DOID:0110137
Synonyms: BBS15
Parent terms: is a Bardet-Biedl syndrome
Evidence codes: ISO sequence orthology

Genes annotated directly (1):
- Wdpcp (WD repeat containing planar cell polarity effector): ISO from OMIM; ISO from ClinVar PMID:16199547
